Set: ccr4-not complex
Species: Homo sapiens
Database: Harmonizome dataset COMPARTMENTS Curated Protein Localization Evidence Scores
Description: The evolutionarily conserved CCR4-NOT complex is involved in several aspects of mRNA metabolism, including repression and activation of mRNA initiation, control of mRNA elongation, and the deadenylation and subsequent degradation of mRNA. In Saccharomyces the CCR4-NOT complex comprises a core complex of 9 proteins (Ccr4p, Caf1p, Caf40p, Caf130p, Not1p, Not2p, Not3p, Not4p, and Not5p), Caf4p, Caf16p, and several less well characterized proteins. (Gene Ontology, GO_0030014)
Set type: cellular component
Association: protein-cellular component associations by integrating evidence from manual literature curation
Measurement: association by literature curation

Genes (13):
CPEB3, CNOT11, CNOT6, CNOT7, CNOT1, CNOT2, CNOT3, CNOT8, TOB1, CNOT6L, CNOT9, CNOT12, CNOT10
